Organism: Homo sapiens
Source: Harmonizome
Statements describing functions of genes distilled from biomedical publications

mirna22: CCN1, MIR22, TP53
norrie: MAOA, MAOB, NDP
kyse30: EGFR, GSTA4, HOTAIR, IGFBP3
dabrafenib: BRAF, MPRIP
  An organofluorine compound and antineoplastic agent, used as its mesylate salt in treatment of metastatic melanoma. (Chemical Entities of Biological Interest Ontology, CHEBI_75045)
rpa1: ATR, CCND1, FANCD2, HSF1, RPA1, RPA2
  replication protein A1, 70kDa.  (NCBI Entrez Gene Database, 6117)
scya11: CCL11, PON2
brachyolmia: PAPSS2, TRPV4
  An osteochondrodysplasia characterized by generalized platyspondyly without significant long bone abnormalities and short stature. (Human Disease Ontology, DOID_0050690)
lactam: MC3R, MC4R, MC5R
p0006: AMPD1, CETP, HIF1A, IL1B, IL6, IRF6
mug: BMP2, CTSK, CTSL, CTSS, VEGFA
sepiapterin: PARK3, SNCA, SPR
  A pterin that has formula C9H11N5O3. (Chemical Entities of Biological Interest Ontology, CHEBI_16095)
germinoma: APC, AQP1, AQP4, CGB3, ESRG, PDPN
  A cancer that is derived_from germ cells.. Neoplasms composed of primordial GERM CELLS of embryonic GONADS or of elements of the germ layers of the EMBRYO, MAMMALIAN. The concept does not refer to neoplasms located in the gonads or present in an embryo or FETUS. (Experimental Factor Ontology, EFO_0000514)
dentatorubropallidoluysian: ATN1, ATXN1, ATXN3
trifluoroethanol: APOA5, B2M, CSTB, PRNP
p550e7: PHACTR1, PITX2, ZFHX3
cx50: GJA1, GJA3, GJA5, GJA8, TJP1
sec1331: SEC13, SEC23A, SEC24B, SEC31A
ssa: AKR7A2, CALR, CHGA, HMGB1, TRIM21, RO60
mage11: AR, EGF, EGLN2, EP300, MAGEA11
floppy: COL3A1, COL5A1, COL5A2, MMP2, MMP9, TIMP2
phasic: CALD1, COMT, DRD2, MAPK1
s393s: FGF10, FGFR1
uranium: HIF1A, NOTCH1, VEGFA
defiant: BDNF, COMT, MAOA, MAOB, SLC6A4
pga2: BANP, CDKN1A, ELAVL1, SOX4
qrs: NPPB, PRKAG2, SCN5A, TNNT2
sgk269: LYN, PEAK1
toxoid: PRDM1, RHD, SELL
hyperimmunoglobulinemia: MVK, TNFRSF1A
triacylglycerols: ADIPOQ, ADIPOR1, APOE, PCSK9, PNPLA3, SCD

Collection: GeneRIF Biological Term Annotations
